Immunoglobulin subtype
Homo sapiens, Enrichr library InterPro Domains 2019

Set type: genes whose proteins contain a domain or belong to a family
Resource: https://www.ebi.ac.uk/interpro/

Genes (460):
A1BG, ACAN, ADAMTSL1, ADAMTSL3, ADGRA2, ADGRA3, ADGRF5, AGER, ALCAM, ALPK2, ALPK3, AMIGO1, AMIGO2, AMIGO3, AXL, BCAM, BCAN, BOC, BSG, BTLA, BTN1A1, BTN2A1, BTN2A2, BTN2A3P, BTN3A1,
BTN3A2, BTN3A3, BTNL2, BTNL3, BTNL8, BTNL9, CADM1, CADM2, CADM3, CADM4, CD101, CD19, CD200, CD22, CD226, CD274, CD276, CD300A, CD300C, CD300E, CD300H, CD300LB, CD300LD, CD300LF, CD300LG,
CD33, CD4, CD48, CD7, CD79A, CD79B, CD80, CD83, CD84, CD86, CD8A, CD8B, CD8B2, CD96, CDON, CEACAM1, CEACAM16, CEACAM18, CEACAM20, CEACAM21, CEACAM5, CEACAM6, CEACAM7, CEACAM8, CHL1,
CILP, CILP2, CLMP, CNTFR, CNTN1, CNTN2, CNTN3, CNTN4, CNTN5, CNTN6, CRTAM, CSF1R, CTLA4, CXADR, DCC, DSCAM, DSCAML1, EMB, ERMAP, ESAM, F11R, FCAMR, FCAR, FCER1A, FCGR1A,
FCGR1BP, FCGR2A, FCGR2B, FCGR2C, FCGR3A, FCGR3B, FCMR, FCRL1, FCRL2, FCRL3, FCRL4, FCRL5, FCRL6, FCRLA, FCRLB, FGFR1, FGFR2, FGFR3, FGFR4, FGFRL1, FLT1, FLT4, FSTL4, FSTL5, GP6,
GPA33, HAPLN1, HAPLN2, HAPLN3, HAPLN4, HAVCR1, HAVCR2, HEPACAM, HEPACAM2, HHLA2, HMCN1, HMCN2, HSPG2, ICAM1, ICAM3, ICAM5, ICOSLG, IGDCC3, IGDCC4, IGFBP7, IGFBPL1, IGFN1, IGKV1-12, IGKV1-13, IGKV1-16,
IGKV1-17, IGKV1-27, IGKV1-33, IGKV1-39, IGKV1-5, IGKV1-6, IGKV1-9, IGKV1D-12, IGKV1D-13, IGKV1D-16, IGKV1D-17, IGKV1D-33, IGKV1D-39, IGKV1D-43, IGKV2D-29, IGKV3-11, IGKV3-15, IGKV3-20, IGKV3D-11, IGKV3D-15, IGKV3D-20, IGKV3D-7, IGKV4-1, IGKV6-21, IGKV6D-21,
IGLON5, IGLV1-40, IGLV1-44, IGLV1-47, IGLV1-51, IGLV2-11, IGLV2-14, IGLV2-18, IGLV2-23, IGLV2-8, IGLV3-1, IGLV3-10, IGLV3-12, IGLV3-16, IGLV3-19, IGLV3-21, IGLV3-22, IGLV3-25, IGLV3-27, IGLV3-9, IGLV4-3, IGLV4-60, IGLV4-69, IGLV5-37, IGLV5-39,
IGLV5-45, IGLV5-52, IGLV6-57, IGLV7-43, IGLV7-46, IGLV8-61, IGLV9-49, IGSF1, IGSF10, IGSF11, IGSF21, IGSF22, IGSF3, IGSF5, IGSF8, IGSF9, IGSF9B, IL11RA, IL18R1, IL18RAP, IL1R1, IL1R2, IL1RAP, IL1RAPL1, IL1RAPL2,
IL33R, IL36R, IL6R, ILDR1, ILDR2, JAM2, JAM3, JAML, KALRN, KAZALD1, KDR, KIR2DL1, KIR2DL2, KIR2DL3, KIR2DL4, KIR2DL5A, KIR2DL5B, KIR2DS1, KIR2DS2, KIR2DS3, KIR2DS4, KIR2DS5, KIR3DL1, KIR3DL2, KIR3DL3,
KIR3DS1, KIR3DX1, KIRREL1, KIRREL2, KIRREL3, KIT, L1CAM, LAG3, LAIR1, LAIR2, LILRA1, LILRA2, LILRA3, LILRA4, LILRA5, LILRA6, LILRB1, LILRB2, LILRB3, LILRB5, LINGO1, LINGO2, LINGO3, LINGO4, LRFN1,
LRFN2, LRFN3, LRFN4, LRFN5, LRIG1, LRIG2, LRIG3, LRIT1, LRIT2, LRIT3, LRRC24, LRRC4, LRRC4B, LRRC4C, LRRN1, LRRN2, LRRN3, LSAMP, LSR, LY6G6F, LY9, MADCAM1, MAG, MALT1, MCAM,
MDGA1, MDGA2, MERTK, MFAP3, MFAP3L, MMP23B, MOG, MPZ, MPZL1, MPZL2, MPZL3, MUSK, MXRA5, MXRA8, MYBPC1, MYBPC2, MYBPC3, MYBPH, MYBPHL, MYLK, MYOM1, MYOM2, MYOM3, MYOT, MYPN,
NCAM1, NCAM2, NCAN, NCR1, NCR2, NCR3, NCR3LG1, NECTIN1, NECTIN2, NECTIN3, NECTIN4, NEGR1, NEO1, NEXN, NFASC, NPHS1, NPTN, NRCAM, NRG1, NRG2, NTM, NTRK2, NTRK3, OBSCN, OBSL1,
OPCML, OSCAR, PALLD, PAPLN, PDCD1, PDCD1LG2, PDGFRA, PDGFRB, PDGFRL, PECAM1, PIGR, PILRA, PILRB, PRTG, PSG1, PSG11, PSG2, PSG3, PSG4, PSG5, PSG6, PSG7, PSG8, PSG9, PTGFRN,
PTK7, PTPRD, PTPRF, PTPRK, PTPRM, PTPRS, PVR, PXDN, PXDNL, ROBO1, ROBO2, ROBO3, ROBO4, ROR1, ROR2, SCN2B, SCN3B, SCN4B, SDK1, SDK2, SEMA3A, SEMA3B, SEMA3C, SEMA3D, SEMA3F,
SEMA4C, SEMA4D, SEMA4G, SIGLEC1, SIGLEC10, SIGLEC11, SIGLEC12, SIGLEC14, SIGLEC15, SIGLEC16, SIGLEC5, SIGLEC6, SIGLEC7, SIGLEC8, SIGLEC9, SIRPA, SIRPB1, SIRPB2, SIRPD, SIRPG, SLAMF6, SPEG, TAPBPL, TARM1, TIE1,
TIGIT, TIMD4, TMIGD1, TMIGD2, TRAV13-1, TREM1, TREML4, TRIO, TTN, TYRO3, UNC5A, UNC5B, UNC5C, UNC5D, VCAM1, VCAN, VPREB1, VPREB3, VSIG1, VSIG10, VSIG10L, VSIG10L2, VSIG2, VSIG4, VSIG8,
VSIR, VSTM1, VSTM2A, VSTM2B, VSTM2L, VSTM4, VSTM5, VTCN1, WFIKKN1, WFIKKN2
